GPBP1 (GC-rich promoter binding protein 1)
Homo sapiens, ChEA3 tissue library, fibroblast

Content: genes co-expressed with the factor in samples of this tissue

Co-expressed genes (300):
SET, RMND5A, NPM1, HNRNPC, ATF7IP, RP11-382A20.3, MATR3, ZNF644, GRK3, RLF, FAM169A, DCP2, U2SURP, ZNF121, PHF3, STRBP, TXLNG, HOOK1, ARL5B, LDHB, PPP1CC, FNBP1L, KDM5B, TRIM24, HOMER1,
SF3B1, SMARCA5, KLHL23, ZNF770, TFAM, EPB41L4B, CDS1, AZIN1, NUP155, RPRD1A, TCERG1, MYSM1, FZD3, RBBP4, MYO5C, SINHCAF, CXADR, USP44, JMJD1C, PAPOLA, PPP6R3, CEP57, TET1, BRWD1, LRBA,
WNK3, PSIP1, SEPTIN3, BCLAF1, RAB11FIP4, B3GAT1, XRCC5, SMARCAD1, HSPD1, GCNT2, ZMYM2, AGTPBP1, EPB41, MBTD1, SP4, CTDSPL2, CCNB1IP1, NAP1L2, SRSF3, ARFGEF3, RP5-862P8.2, LRATD2, RNMT, PLS1, ZNF678,
NUDT21, RP11-255H23.2, RBM27, HNRNPU, AFDN, G3BP1, LRRC8B, PANK3, JARID2, MIB1, LIN28B, ZNF92, TAF4B, SNRPN, RIF1, HAUS6, FUBP1, VASH2, CPSF3, PPM1B, P2RY1, GRIP1, TUNAR, APPL1, GABRB3,
RAB3IP, HLTF, EIF3E, ZNF525, SORL1, AASS, ZNF43, ZNF204P, PPM1E, ALMS1, GMPS, TC2N, RPL5, USP9X, DDX18, CAMKV, ZFP42, SYNE2, RANBP2, F11R, RIMS4, LARS1, RFC1, PPAT, ADAM22,
SRPK1, NELL2, CD2AP, ESRP1, POU2F1, CORO2A, ATP8A1, CRIP3, TIAM1, TOP2B, FHDC1, ZNF24, NAP1L1, MYEF2, CRIPTO, NUP205, LIN28A, TERF1, CECR2, PMS1, EIF2S3, SRSF7, GPR27, SALL2, MED12L,
POLR3G, ADGRV1, RESF1, STK26, MAP7, GINS1, PTPN4, UBN2, IQGAP2, ORC2, LBR, MTF2, PDE7A, DEPDC1B, KDM6A, CHD1, L1TD1, KDF1, LCK, HSP90AB1, IGF2BP1, MAL2, AGPAT5, CBX5, ZMYND8,
DENND11, CCNG1, MYCN, FGFR2, CHD7, PCDHAC1, PAXBP1, PAICS, PTBP2, PCDH11X, SALL4, ZNF711, CEBPZ, SLC38A1, AIF1L, VWDE, HELLS, TRIM71, MAP3K9, CCDC117, ARHGAP19, KDM1A, NASP, ANAPC1, ATL2,
PIM2, SLAIN1, DUSP16, SUB1, PTBP3, ZNF146, MIER3, TPR, TUBB2B, CCT2, CPSF6, DSC2, BEX2, TRAPPC8, UBE2G1, CDC7, YES1, SEPHS1, ZDBF2, GLDC, BLM, CERS4, CKMT1B, LONRF1, PWWP2A,
HNRNPH1, N4BP2, RSL1D1, KIF21B, SCG3, JPH1, BEND4, VMA21, ZNF486, NANOG, CASP8AP2, WRN, SHPRH, EIF3M, PREX2, WDHD1, CGNL1, CCDC88C, USP28, ZNF254, CKMT1A, XRCC2, GPBP1L1, GULP1, ZNF195,
USP37, CACNA1B, CDC25A, LARP4, TRIM37, LAPTM4B, PTCD3, UGT8, MRPS30, CBX2, KIF1A, BTAF1, PRKX, RNF138, CD24, DICER1, JADE1, RPL39L, NUCKS1, KIF2A, UGP2, PHC1, TEX15, DNA2, GRID2,
PELI1, NUDT10, ZNF708, PROK2, PRKCQ, ANKRD46, KIF21A, RBM12, CYRIB, GLO1, HMG20A, ZBBX, KNTC1, ADD2, ADNP2, PMPCB, ARHGAP8, PRKCI, KCNV1, CBLC, NAA25, BNIP3P9, HNRNPDL, ZNF141, ADCY1
